lipid storage
Danio rerio, Gene Ontology annotations

The accumulation and maintenance in cells or tissues of lipids, compounds soluble in organic solvents but insoluble or sparingly soluble in aqueous solvents. Lipid reserves can be accumulated during early developmental stages for mobilization and utilization at later stages of development.

Identifier: GO:0019915
Synonyms: lipid retention; retention of lipids; sequestration of lipids; storage of lipids
Parent terms: is a nutrient storage
Child terms with annotated genes: cholesterol storage (1); lipid droplet formation (10)
Aspect: biological process
Evidence codes: IBA biological aspect of ancestor; IEA electronic annotation; IMP mutant phenotype

Genes annotated directly (3):
- npc1 (Niemann-Pick disease, type C1): acts upstream of or within, IMP PMID:34061502
- scap (SREBF chaperone): acts upstream of or within, IMP PMID:14612568
- fitm2 (fat storage inducing transmembrane protein 2): acts upstream of or within, IMP PMID:18160536 | involved in, IEA

Genes annotated directly: involved in, IBA (4):
cideb plin1 plin3 zgc:77486

Genes annotated directly: involved in, IEA (4):
bscl2 bscl2l fitm1l fitm1

Further genes annotated to more specific terms (5):
- aup1 (AUP1 lipid droplet regulating VLDL assembly factor)
- cds1 (CDP-diacylglycerol synthase 1)
- rnf213a (ring finger protein 213a)
- si:ch211-11n16.2 (si:ch211-11n16.2)
- zfyve1 (zinc finger, FYVE domain containing 1)
